Phenotype: mitochondria spacing variant
Species: Caenorhabditis elegans
Database: WormBase phenotype annotations
Description: Variations in the spatial distribution of the mitochondria within the cell compared to control.
Identifier: WBPhenotype:0001576
Parent terms: is a mitochondria morphology variant; is a cell component localization variant
Child terms with annotated genes: mitochondria alignment variant (130)

Genes whose perturbation gives this phenotype (6):
- phb-2 (Mitochondrial prohibitin complex protein 2): (RNAi) WBPaper00006039
- drp-1 (Dynamin-1-like protein drp-1): (RNAi) WBPaper00003790
- phb-1 (Mitochondrial prohibitin complex protein 1): (RNAi) WBPaper00006039
- dbd-5 (uncharacterized protein): (RNAi) WBPaper00006039
- hsp-6 (Heat shock protein hsp-6): (RNAi) WBPaper00028954
- eat-3 (Dynamin-like GTPase OPA1, mitochondrial): (RNAi) WBPaper00031851

Further genes annotated to more specific terms (129):
- abi-1 (SH3 domain-containing protein)
- abl-1 (F-actin binding domain-containing protein;Tyrosine-protein kinase;Tyrosine-protein kinase abl-1)
- act-1 (Actin-1)
- act-2 (Actin-2)
- act-3 (Actin-3)
- akt-1 (Serine/threonine-protein kinase akt-1)
- allo-1 (Allophagy receptor allo-1)
- arf-1 (ADP-ribosylation factor 1-like 2)
- arx-4 (putative actin-related protein 2/3 complex subunit 2)
- atn-1 (Alpha-actinin, sarcomeric)
- azyx-1 (Alternative N-terminal open reading frame of ZYX-1)
- bre-1 (GDP-mannose 4,6 dehydratase 1)
- C04G6.4 (Protein TIC)
- C47B2.2 (Phosphoribosyltransferase domain-containing protein)
- ced-10 (Ras-related protein ced-10)
- ced-12 (Cell death abnormality protein 12)
- ced-2 (Cell death abnormality protein 2;SH3 domain-containing protein)
- ced-5 (Dedicator of cytokinesis protein 1)
- clp-1 (Calpain clp-1)
- cnt-1 (ANK_REP_REGION domain-containing protein;Arf-GAP with coiled-coil, ANK repeat and PH domain-containing protein 2;Truncated cnt-1)
- crn-1 (Flap endonuclease 1)
- crt-1 (Calreticulin)
- cutc-1 (Copper homeostasis protein cutC homolog)
- cyb-2.1 (G2/mitotic-specific cyclin-B)
- cyb-2.2 (Cyclin N-terminal domain-containing protein)
- cysl-1 (Cysteine synthase 1)
- D2096.14 (ncRNA)
- daf-18 (Phosphatidylinositol 3,4,5-trisphosphate 3-phosphatase and dual-specificity protein phosphatase daf-18)
- daf-2 (Insulin-like receptor subunit beta;Protein kinase domain-containing protein;receptor protein-tyrosine kinase)
- deb-1 (Vinculin)
- dep-1 (Receptor-type tyrosine-protein phosphatase dep-1)
- dyn-1 (Dynamin)
- erm-1 (Moesin/ezrin/radixin homolog 1)
- eva-1 (Protein eva-1;SUEL-type lectin domain-containing protein)
- F22B5.10 (Calcium load-activated calcium channel homolog)
- F22F7.7 (Gamma-glutamylcyclotransferase;glutathione-specific gamma-glutamylcyclotransferase)
- F25H2.12 (Methyltransferase domain-containing protein)
- F26A3.4 (Protein-tyrosine-phosphatase)
- F26D10.24 (ncRNA)
- F31F4.1 (Nucleotide-diphospho-sugar transferase domain-containing protein)
- F53E2.2 (Actin-depolymerizing factor 1)
- fbxl-3 (Putative RNA-binding protein EEED8.10)
- fem-2 (Protein phosphatase fem-2)
- fln-2 (Calponin-homology (CH) domain-containing protein;Filamin-A;ZM domain-containing protein)
- fnta-1 (Protein farnesyltransferase/geranylgeranyltransferase type-1 subunit alpha)
- gap-2 (Ras GTPase-activating protein gap-2)
- git-1 (Arf-GAP domain-containing protein)
- gsr-1 (Glutathione reductase, mitochondrial)
- har-1 (Hemiasterlin resistant protein 1)
- hgo-1 (Homogentisate 1,2-dioxygenase)
- him-4 (EGF-like domain-containing protein;Ig-like domain-containing protein)
- hip-1 (STI1 domain-containing protein)
- hsp-1 (Heat shock protein hsp-1)
- icd-1 (Transcription factor BTF3 homolog)
- ifa-1 (Intermediate filament protein A;Intermediate filament protein ifa-1)
- inso-1 (BTB domain-containing protein)
- jnk-1 (Stress-activated protein kinase jnk-1)
- kin-1 (cAMP-dependent protein kinase catalytic subunit)
- let-502 (Rho-associated protein kinase let-502)
- let-60 (Ras protein let-60)
- let-92 (Serine/threonine-protein phosphatase 2A catalytic subunit)
- lim-9 (LIM domain protein;LIM zinc-binding domain-containing protein;Protein espinas)
- lov-1 (Location of vulva defective 1)
- M79.2 (Phospholipid/glycerol acyltransferase domain-containing protein)
- mlp-1 (Cysteine-rich protein 1)
- mom-4 (Mitogen-activated protein kinase kinase kinase mom-4)
- mpk-1 (Mitogen-activated protein kinase mpk-1)
- nap-1 (Nucleosome assembly protein 1-like 1)
- ndrr-1 (Protein NDRG3)
- nhx-2 (Na(+)/H(+) exchanger protein 2)
- npp-20 (Protein SEC13 homolog)
- pab-1 (Polyadenylate-binding protein)
- pat-2 (Integrin alpha pat-2)
- pat-3 (Integrin beta pat-3)
- pat-4 (Integrin-linked protein kinase homolog pat-4)
- pat-6 (Paralyzed arrest at two-fold protein 6)
- pbs-2 (Proteasome subunit beta)
- pck-1 (Phosphoenolpyruvate carboxykinase)
- pfn-1 (Profilin-1)
- phaf-1 (PHAF1 protein T01G9.2)
- pink-1 (Serine/threonine-protein kinase pink-1, mitochondrial)
- plc-3 (1-phosphatidylinositol 4,5-bisphosphate phosphodiesterase gamma plc-3)
- pld-1 (Phospholipase)
- ppk-1 (PIPK domain-containing protein)
- ptp-1 (Tyrosine-protein phosphatase 1)
- ptp-3 (Tyrosine-protein phosphatase Lar-like;protein-tyrosine-phosphatase)
- pxl-1 (Paxillin homolog 1)
- pyk-2 (Pyruvate kinase)
- rga-5 (Rho-GAP domain-containing protein)
- rho-1 (Ras-like GTP-binding protein rhoA)
- rml-1 (UTP--glucose-1-phosphate uridylyltransferase)
- rrc-1 (GTPase-activating protein rrc-1)
- rsbp-1 (Abi_C domain-containing protein)
- sdn-1 (Syndecan;putative syndecan)
- sem-5 (Sex muscle abnormal protein 5)
- set-18 (Histone-lysine N-methyltransferase set-18)
- set-23 (putative histone-lysine N-methyltransferase set-23)
- sip-1 (Stress-induced protein 1)
- smg-8 (Nonsense-mediated mRNA decay factor SMG8)
- snr-6 (putative small nuclear ribonucleoprotein E)
- sorb-1 (SH3 domain-containing protein;Sorbin and SH3 domain-containing protein 1 homolog)
- spv-1 (F-BAR domain-containing protein;Spermathecal Physiology Variant)
- sta-1 (Signal transducer and activator of transcription 1)
- syd-2 (Liprin-alpha)
- T04C9.1 (Rho GTPase-activating protein 26;SH3 domain-containing protein)
- T08B2.11 (HUN domain-containing protein)
- T12D8.9 (Protein PFC0760c-like)
- tba-4 (Tubulin alpha chain)
- tln-1 (FERM domain-containing protein;I/LWEQ domain-containing protein;Talin central domain-containing protein)
- tns-1 (Tensin homolog)
- tsp-8 (Tetraspanin)
- ttll-12 (Tubulin--tyrosine ligase-like protein 12)
- txt-9 (UPF0057 membrane protein txt-9)
- ufc-1 (Ubiquitin-fold modifier-conjugating enzyme 1)
- ufd-1 (Ubiquitin fusion degradation protein 1 homolog)
- unc-103 (Cyclic nucleotide-binding domain-containing protein;Potassium voltage-gated channel unc-103)
- unc-105 (Degenerin-like protein unc-105)
- unc-112 (Protein unc-112)
- unc-16 (JNK-interacting protein)
- unc-73 (CRAL-TRIO domain-containing protein;DH domain-containing protein;Rho guanine nucleotide exchange factor 26;Triple functional domain protein)
- unc-97 (LIM domain-containing protein unc-97)
- vab-10 (Calponin-homology (CH) domain-containing protein;GAR domain-containing protein;Microtubule-actin cross-linking factor 1;Nesprin-1;Spectrin beta chain)
- vav-1 (Protein vav;Protein vav-1)
- vha-9 (putative V-type proton ATPase subunit F)
- Y19D2B.1 (Tubulin_C domain-containing protein)
- Y1A5A.1 (LIM zinc-binding domain-containing protein)
- Y57G11C.3 (Putative 6-phosphogluconolactonase)
- ZK593.11 (ncRNA)
- zyx-1 (Zyxin)
